GO term: gephyrin clustering involved in postsynaptic density assembly
Species: Drosophila melanogaster
Database: Gene Ontology annotations
Description: The clustering process in which gephyrin molecules are localized to distinct domains in the postsynaptic density as part of postsynaptic density assembly. Gephyrin is a component of the postsynaptic protein network of inhibitory synapses.
Identifier: GO:0097116
Parent terms: is a protein localization to synapse; part of postsynaptic density assembly
Aspect: biological process
Evidence codes: IBA biological aspect of ancestor

Genes annotated directly (1):
- Nrx-1 (Neurexin 1): involved in, IBA
